# positive regulation of T cell activation (GO:0050870)

Organism: Mus musculus
Source: miEAA, GO Annotations indirect mature

microRNAs (35):
mmu-miR-149-5p mmu-miR-181a-5p mmu-miR-1912-3p mmu-miR-33-5p mmu-miR-30e-5p mmu-miR-5135 mmu-miR-122-5p mmu-miR-3081-3p mmu-miR-511-3p mmu-miR-568 mmu-miR-544-3p mmu-miR-17-5p mmu-miR-669o-3p mmu-miR-1904 mmu-miR-466d-5p mmu-miR-199a-5p mmu-miR-466l-5p mmu-miR-2139 mmu-miR-320-3p mmu-miR-376b-3p mmu-miR-1a-3p mmu-miR-3112-5p mmu-miR-3074-1-3p mmu-miR-1934-5p mmu-miR-466b-5p
mmu-miR-466i-5p mmu-miR-34b-5p mmu-miR-139-5p mmu-miR-669a-3-3p mmu-miR-124-3p mmu-miR-669a-3p mmu-miR-876-5p mmu-miR-466k mmu-miR-466c-5p mmu-miR-466o-5p
